Transcription factor: RARA (retinoic acid receptor alpha)
Species: Homo sapiens
Database: ChEA3 tissue library, other lower GI
Content: genes co-expressed with the factor in samples of this tissue

Co-expressed genes (300):
SH3GL1 ZNF358 C11orf24 DAPK3 PDLIM7 CDC42EP1 MLF2 TRAF7 FAAP100 TNFRSF1A DLGAP4 MED15 TSC22D4 CARM1 ERF NECTIN2 PRKACA CDC42EP2 CIC FBLIM1 NSMF SNX8 PPP1R12C TEAD3 PPP6R1
PDLIM1 TRIR ZNF598 EHD1 RAB5C MEIS3 MRGPRF DBN1 MGRN1 SKIC2 GPR153 RPS6KA4 PTMS BCAR1 LHPP CSK NACAD PRCC TAB1 MAPK3 OTUD5 GAS6 TGFB1I1 SCAF1 GIT1
HPS1 AGPAT1 CYB5R3 CDIP1 OGFR SORBS3 BTBD2 PLPPR2 BCL3 GRINA PACS1 SLC25A6 AP2A1 CIZ1 KLHDC8B OAZ1 NCKAP5L TMEM250 ARAF TAX1BP3 RTL8C MBOAT7 AEBP1 EFEMP2 ZDHHC8
SLC39A13 CAPZB ARHGDIA RAB11B EGLN2 MAPK12 NAB2 CD99 RCN3 TSPAN4 PML EBF4 LIMS2 EIF4EBP1 STX4 ZNF703 USP20 METRNL LRP3 UBXN6 PSD PSKH1 ZYX ATG2A LGALS3BP
TNFSF12 ERCC2 PDLIM4 CNOT3 MAN2B1 BCORL1 RAD23A VEGFB ADAMTS7 SCARF2 AHDC1 HIC1 SCYL1 HACL2 ZBTB17 PHETA1 CTDSP1 ECSIT IQSEC2 KIF26A SF3A2 EHD2 ARHGAP1 REXO1 TSR3
RHOC STMN3 INTS1 EEIG1 TESK1 KDM6B NDUFV1 ATF4 TPM2 PLD3 BIN1 BAP1 LY6E SGSH PYCARD GSDMD NCOR2 SERPINB6 PACSIN3 BAX EVI5L ZNF385A WIZ CST3 OAF
MXD4 ADAMTSL5 PDK2 GAA MYL9 HSPB1 BRAT1 NELFB SEMA6C MAF1 CHPF2 TMEM8B OSBPL5 SSBP4 RUSC2 MYADM B4GAT1 TMEM115 TMEM198 SSBP3 UBE2I NCDN CD99L2 TP53I11 PKN1
TMEM259 CBX6 FAM20C NRBP1 AGAP3 RNF187 IRF2BP1 AKT1S1 APBB1 FKBP8 ZNF580 FBRS CAVIN3 PNPLA6 STARD3 MAP2K2 NOP53 TLE5 SGTA COPZ2 KATNB1 GTPBP6 MXRA8 NINJ1 BMP1
LTBP3 NRXN2 RASA4B GYPC BAG6 SHISA4 NRSN2 GNAO1 DCTN2 PCGF2 C11orf68 CRTC2 ZC3H3 NUMBL GLIS2 SRF GPC1 NR1D1 KLF16 GALK1 TUBB6 SDF4 CSNK1G2 PTPN23 MAPK7
PALM TMEM256-PLSCR3 FHL3 ULK1 LMF2 AP5Z1 LMNA MID1IP1 SHISA5 THRA HOMER3 MYBBP1A ADGRE5 ATN1 CEBPB RHOT2 FAM3A SAMD1 SEPTIN9 AP2M1 HS1BP3 STRN4 MBD3 RIPOR1 SMTN
PDXP ABCD1 PDLIM2 RANBP3 SNAPC2 KCTD17 PCDHGC3 IKBKG PROB1 RPL18A BOK PIP5K1C EMD PGLS FZR1 USF2 PDE4A MARVELD1 CTIF PSMD3 HSPB6 GSK3A TSPAN9 CDR2L PCBP4
SELENOM ZNF865 CCDC85B HELZ2 MYO1C NXN ADGRL1 LIMD2 CFL1 UBALD1 PCIF1 CTB-50L17.10 ZBTB47 KLHDC3 SIDT2 RRAS STK11 POMGNT2 SMARCD3 IFRD2 VPS9D1 CLPTM1 FSCN1 CDIPT PKIG
